Organism: Homo sapiens
Source: Harmonizome dataset CTD Gene-Chemical Interactions
Set type: chemical
Association: gene-chemical associations by manual literature curation
Measurement: association by literature curation

Genes (17):
- CCL11 (C-C motif chemokine ligand 11)
- CCL2 (C-C motif chemokine ligand 2)
- CCL3 (C-C motif chemokine ligand 3)
- CCL4 (C-C motif chemokine ligand 4)
- CCL5 (C-C motif chemokine ligand 5)
- CSF2 (colony stimulating factor 2)
- CXCL9 (C-X-C motif chemokine ligand 9)
- IFNG (interferon gamma)
- IL10 (interleukin 10)
- IL12B (interleukin 12B)
- IL1B (interleukin 1 beta)
- IL6 (interleukin 6)
- MAPK1 (mitogen-activated protein kinase 1)
- MAPK14 (mitogen-activated protein kinase 14)
- MAPK3 (mitogen-activated protein kinase 3)
- MAPK8 (mitogen-activated protein kinase 8)
- TNF (tumor necrosis factor)

Set: methyldithiocarbamate
Link: http://ctdbase.org/detail.go?type=chem&acc=C008435
